# ZNF679 (zinc finger protein 679)

Organism: Homo sapiens
Source: ChEA3 tissue library, innate immunity
Content: genes co-expressed with the factor in samples of this tissue

Co-expressed genes (300):
CTD-2057D4.2, OR7D4, RP11-589M4.2, RP4-597N16.1, AC005237.2, OR7E4P, RP11-44N21.2, RP11-697E2.10, PRAMEF13, ODF1, RP11-134G8.2, DEFB109B, AL022345.7, OR5H8, VDAC2P4, RP11-255H23.5, RLN1, RPL23AP68, MORF4L1P5, AC009963.4, RP11-420K10.1, OR6K4P, AC016629.7, NDUFA3P4, CTD-2325K12.1,
RP11-508N22.6, OR6K3, CETN4P, MTND1P3, FTH1P19, RP1-138B7.6, RP11-430A19.2, RP5-862P8.3, KRT8P36, OR7E35P, CTC-788C1.2, SLC9A3P3, CTB-54O9.9, DPY19L2P5, OR6N2, PTGES3P3, RP11-719K4.3, RP11-524O24.2, LCE3B, IGKV1OR2-118, RP11-496I2.7, OR10A7, CTA-369K23.1, RP11-511P7.4, RP11-258C19.4,
RP11-322E11.6, RP11-813N20.2, FNTAP1, MTCO2P9, PDSS1P2, COX6CP2, AC105443.2, ELOBP1, ARL2BPP1, MTAPP1, RP11-314A15.2, OR10R3P, ALDH3B2, GALR3, RP11-561C5.1, CH17-232I21.1, TEX101, CTD-2104P17.1, GZMOP, RP11-174O3.1, SNX33P1, ACO1, APOBEC1, CIMAP2, MGST1,
CTAGE4, OR5M12P, OR8K5, RHOD, PNMT, ACSBG2, FBXW11P1, AKR1B1, ZACNP1, OR10R1P, RP11-556G22.1, AC100821.1, PCOLCE2, OR2T5, ACOT6, ANAPC10P1, PABPC1P10, HMGN1P13, KB-1589B1.4, ZBTB7C, CCT6P4, HIGD1AP9, OR2A9P, SNRPCP9, HNRNPMP2,
SUMO2P19, RP11-553K23.2, WBP1LP6, RSL24D1P6, ACOT4, RP11-163O19.11, RP5-998N21.3, FKBP4P1, RP11-601H16.1, DNAAF3, RPS3AP4, RP11-146F11.2, MEMO1P1, RP1-4G17.5, RP11-49P4.7, RPL17P49, FOXO3B, ARHGEF5, OR2BH1P, GATA1, TRBV6-9, CDC42P4, RPL7AP10, RPL21P132, TMT1AP1,
DDX18P6, YBX3P1, TMCC1P1, AC023283.1, SKA2P1, RP11-552E4.2, RP11-344N10.4, OR1L8, RP11-573M3.3, EIF4A1P1, PSMB7P1, ZNRF2P2, AC097359.2, GTF2IP8, MED28P5, PRPF38AP2, RP11-546B8.3, RP11-62H7.2, RP11-71C5.2, RP11-299J3.6, OR6K5P, RP11-864I4.1, AKR1C3, ABCG2, OPN3,
RP11-159H20.3, RP11-416L21.1, FAM86MP, SETP8, RP11-26H16.4, RP11-10G15.4, SLC47A1, TEX13B, RPL7P4, DDX11L5, CTD-2349P21.1, ADTRP, DHDH, NPBWR1, RPL21P127, RAD1P1, ISCA1P1, RP11-113D6.3, RP11-332L8.1, HSPE1P6, GEMIN8P4, CYCSP24, AGGF1P4, RPL23AP72, ZNF887P,
EIF4A1P13, CTA-326K9.1, PATE1, RAD23BP1, RNF151, RP11-259P15.3, AC018867.1, RP11-175E9.2, RAB25, RP11-609L23.2, ANO5, RP1-139G21.4, CUL2, RP11-365O16.5, LA16C-60G3.8, AC104297.1, PCOTH, RPL6P2, CNBP, KLF1, RSL24D1P9, KB-1562D12.3, AKR1C2, RBP4, PGAM4P2,
DLD, AK3P2, AC005539.2, PTPN2P1, RP11-568G20.2, OR2T29, PPA1, RP11-29H23.7, USP12PY, RP11-242D8.3, PHB1P12, AC009414.1, RP11-367J7.4, RP11-365O16.1, RP1-276J11.2, CTD-2298J14.1, TSSK5P, CES1, RP11-139G7.1, SUMO2P6, AC079767.3, RSL24D1P1, PDCD6IP, ALAS1, BLOC1S5-TXNDC5,
RP11-342L8.2, CORO6, DPY19L2P4, RPL12P28, TPMTP4, PLAC1, HNRNPA1P67, RP11-304F15.5, RPL5P27, RP3-522P13.1, NLRP2B, MLPH, ALDH3A2, RP11-552J9.6, ARHGEF34P, NUFIP1P1, RP11-423F24.3, CORO2A, RPL5P30, TOMM20P1, AC006026.9, TTC23L, SMIM9, GDI2P1, RP11-336N8.4,
NUTF2P3, RP11-478C6.1, NUTF2P4, AC003002.4, CAV3, RPL15P3, KLHL6, RHOXF1, HNRNPA1P57, USP12PX, FEM1AP4, PPATP1, RPL5P23, SLC25A6P5, THNSL1, EEF1B2P7, AF196972.4, PHKBP1, ARHGEF28, TSPYL6, AF146191.1, ELOCP32, RP11-330M2.3, FAIM, ARIH2P1,
RP11-244N20.7, CMB9-14B22.1, CTD-3187F8.6, SETP6, AKR1C4, ARHGEF35, HNRNPA1P26, C1GALT1C1L, RP11-419C19.3, AKR1C1, PRCD, TBX20, CTC-463N11.1, RP11-402G3.4, FAM3B, RPL18AP14, IDE, RP13-26D14.2, SMIM2, RP11-174O3.3, GCSHP5, RP11-832N8.1, HSPD1P18, YWHAEP5, AL358113.1
